Nelfb
Mus musculus, miEAA, TransmiR Transcription factors precursor

microRNAs (143):
mmu-let-7e mmu-mir-103-2 mmu-mir-12185 mmu-mir-12187 mmu-mir-12188 mmu-mir-12191 mmu-mir-12192 mmu-mir-12197 mmu-mir-125a mmu-mir-129-2 mmu-mir-1291 mmu-mir-129b mmu-mir-1306 mmu-mir-143 mmu-mir-145a mmu-mir-151 mmu-mir-1839 mmu-mir-1843b mmu-mir-186 mmu-mir-1893 mmu-mir-1894 mmu-mir-1906-1 mmu-mir-191 mmu-mir-1934 mmu-mir-1938
mmu-mir-1942 mmu-mir-1945 mmu-mir-1946b mmu-mir-1949 mmu-mir-1951 mmu-mir-199a-2 mmu-mir-199b mmu-mir-1b mmu-mir-207 mmu-mir-214 mmu-mir-21a mmu-mir-26a-2 mmu-mir-26b mmu-mir-301a mmu-mir-3064 mmu-mir-3066 mmu-mir-3076 mmu-mir-3082 mmu-mir-3084-1 mmu-mir-3084-2 mmu-mir-3091 mmu-mir-3094 mmu-mir-3098 mmu-mir-3099 mmu-mir-30c-1
mmu-mir-30e mmu-mir-3102 mmu-mir-3154 mmu-mir-320 mmu-mir-3473d mmu-mir-3473g mmu-mir-3535 mmu-mir-3618 mmu-mir-423 mmu-mir-425 mmu-mir-491 mmu-mir-5113 mmu-mir-5114 mmu-mir-5122 mmu-mir-5125 mmu-mir-5134 mmu-mir-5136 mmu-mir-546 mmu-mir-5615-1 mmu-mir-5619 mmu-mir-5622 mmu-mir-6371 mmu-mir-6418 mmu-mir-6516 mmu-mir-671
mmu-mir-677 mmu-mir-678 mmu-mir-686 mmu-mir-6901 mmu-mir-6910 mmu-mir-6913 mmu-mir-692-2 mmu-mir-692-3 mmu-mir-6928 mmu-mir-6931 mmu-mir-6935 mmu-mir-6945 mmu-mir-6948 mmu-mir-6951 mmu-mir-6959 mmu-mir-6960 mmu-mir-6965 mmu-mir-6967-2 mmu-mir-6984 mmu-mir-6994 mmu-mir-6997 mmu-mir-6998 mmu-mir-7002 mmu-mir-7006 mmu-mir-7009
mmu-mir-7025 mmu-mir-7030 mmu-mir-7036a mmu-mir-7036b mmu-mir-7037 mmu-mir-7038 mmu-mir-704 mmu-mir-7045 mmu-mir-7046 mmu-mir-7052 mmu-mir-706 mmu-mir-7067 mmu-mir-7068 mmu-mir-7069 mmu-mir-7071 mmu-mir-7073 mmu-mir-7079 mmu-mir-7082 mmu-mir-7084 mmu-mir-7085 mmu-mir-7089 mmu-mir-7090 mmu-mir-7116 mmu-mir-719 mmu-mir-7237
mmu-mir-761 mmu-mir-7648 mmu-mir-7650 mmu-mir-7655 mmu-mir-7661 mmu-mir-7663 mmu-mir-7666 mmu-mir-7672 mmu-mir-7674 mmu-mir-7682 mmu-mir-770 mmu-mir-7a-1 mmu-mir-8107 mmu-mir-8114 mmu-mir-872 mmu-mir-92b mmu-mir-9769 mmu-mir-99b
